Organism: Danio rerio
Source: ZFIN single-gene phenotypes, by affected structure or process
Aspect: biological process

Genes whose perturbation gives this phenotype (3):
- robo3 (roundabout, axon guidance receptor, homolog 3 (Drosophila)): (disrupted) robo3<tw204/tw204> ZDB-PUB-090616-24; (disrupted) robo3<tx209/tx209> ZDB-PUB-090616-24
- adcy8 (adenylate cyclase 8 (brain)): (disrupted) WT + MO1-adcy8 + MO2-adcy8 ZDB-PUB-100601-16; (disrupted) WT + MO1-adcy8 ZDB-PUB-100601-16; (disrupted) WT + MO2-adcy8 ZDB-PUB-100601-16
- robo2 (roundabout, axon guidance receptor, homolog 2 (Drosophila)): (disrupted) robo2<ti272z/ti272z> ZDB-PUB-100601-16; (disrupted) robo2<te284/te284> ZDB-PUB-100601-16

Phenotype: axon midline choice point recognition
The recognition of molecules at the central nervous system midline choice point by an axon growth cone; this choice point determines whether the growth cone will cross the midline.
Identifier: GO:0016199
Parent terms: is a axon choice point recognition
